Organism: Caenorhabditis elegans
Source: Gene Ontology annotations
Aspect: cellular component
Evidence codes: IBA biological aspect of ancestor; IEA electronic annotation; ISS sequence or structural similarity

Genes annotated directly (1):
- mup-2: part of, IEA; IBA; ISS PMID:8601585

Genes annotated directly: part of, IEA; IBA (7):
tnt-3, unc-27, tnt-2, tni-4, tni-1, tni-3, tnt-4

GO term: troponin complex
A complex of accessory proteins (typically troponin T, troponin I and troponin C) found associated with actin in muscle thin filaments; involved in calcium regulation of muscle contraction.
Identifier: GO:0005861
Parent terms: is a protein-containing complex; part of striated muscle thin filament
